# guanylate cyclase activity

Organism: Bos taurus
Source: Gene Ontology annotations
Aspect: molecular function
Evidence codes: EXP inferred from experiment; IBA biological aspect of ancestor; IDA direct assay; IEA electronic annotation; ISS sequence or structural similarity

Catalysis of the reaction: GTP = 3',5'-cyclic GMP + diphosphate.

Genes annotated directly (9):
- A0AAA9TPG3: enables, IEA
- GUCY1A1 (guanylate cyclase 1 soluble subunit alpha 1): enables, IEA; IBA
- GUCY1A2 (guanylate cyclase 1 soluble subunit alpha 2): enables, IEA; IBA
- GUCY1B1 (guanylate cyclase 1 soluble subunit beta 1): enables, IDA PMID:7908439; IEA; IBA
- GUCY2C (guanylate cyclase 2C): enables, IEA
- GUCY2D (guanylate cyclase 2D, retinal): enables, IDA PMID:8102054; IDA PMID:9175772; IEA; IBA
- GUCY2F (guanylate cyclase 2F, retinal): enables, IDA PMID:9175772; EXP PMID:9571173; IEA; IBA
- NPR1 (natriuretic peptide receptor 1): enables, IEA; IBA
- NPR2 (natriuretic peptide receptor 2): enables, IEA; ISS; IBA

Identifier: GO:0004383
Synonyms: guanylyl cyclase activity
Parent terms: is a cyclase activity; is a phosphorus-oxygen lyase activity
